Structure: ABalpapap
Species: Caenorhabditis elegans
Database: Alliance of Genome Resources curated wild-type expression
Description: embryonic cell
Identifier: WBbt:0006288
Parent terms: is a embryonic cell

Genes expressed here (6):
- pes-1 (Forkhead box protein pes-1): (Nematoda Life Stage, in situ reporter) PMID:8162851
- egl-18 (Putative transcription factor egl-18): (Nematoda Life Stage, in situ reporter) PMID:11532911
- cnd-1 (Neurogenic differentiation factor 1): (Nematoda Life Stage, in situ reporter) PMID:18587405
- hlh-2 (Helix-loop-helix protein hlh-2): (Nematoda Life Stage, immunohistochemistry) PMID:9187144
- elt-6 (Transcription factor elt-6): (Nematoda Life Stage, in situ reporter) PMID:11532911
- pha-4 (Defective pharyngeal development protein 4): (Nematoda Life Stage, in situ reporter) PMID:18587405
